carcinoma
Drosophila melanogaster, Alliance of Genome Resources disease annotations

A cell type cancer that has material basis in abnormally proliferating cells derives from epithelial cells.

Identifier: DOID:305
Synonyms: anaplastic carcinoma; anaplastic carcinomas; Carcinomas; Carcinomatoses; Carcinomatosis; epithelial cancer
Parent terms: is a cell type cancer; is a Glandular and Epithelial Neoplasms
Child terms with annotated genes: small cell carcinoma (55); salivary gland carcinoma (2); colorectal carcinoma (144); adenoid cystic carcinoma (9); prostate carcinoma (80); esophageal carcinoma (119); vulva carcinoma (3); colon carcinoma (79); parathyroid carcinoma (2); head and neck carcinoma (35); squamous cell carcinoma (238); neuroendocrine carcinoma (48); ovary epithelial cancer (81); glottis carcinoma (1); laryngeal carcinoma (19); transitional cell carcinoma (57); endometrial carcinoma (74); cervix carcinoma (29); adenocarcinoma (654); papillary carcinoma (2); embryonal carcinoma (16); skin carcinoma (29); breast carcinoma (156); bronchus carcinoma (304); lung carcinoma (318); thyroid gland carcinoma (41); ovarian carcinoma (44); bladder carcinoma (7); sarcomatoid carcinoma (3); renal carcinoma (139); large cell carcinoma (10); bile duct carcinoma (68); pancreatic carcinoma (98); small intestine carcinoma (1); nasal cavity carcinoma (1); gallbladder carcinoma (21); stomach carcinoma (53); malignant cystadenoma (9); liver carcinoma (343); in situ carcinoma (92); nasopharynx carcinoma (51)
Further genes annotated only to more specific terms: 864
Evidence codes: IEA electronic annotation

Associated genes (74):
- Mef2 (Myocyte enhancer factor 2): implicated, CEA (P{UAS-N.ICN}unspecified|P{UAS-Mef2.U}unspecified) PMID:22580825
- Adhr (Adh-related): implicated via orthology, IEA based on Hpgd (Rno)
- hpo (hippo): implicated, CEA (hpo<3D>) PMID:25174403; CEA (P{KK101704}unspecified) PMID:35732124
- Rab5 (Rab5): implicated, CEA (Rab5<2>) PMID:16258546; CEA (scrib<1>|P{UAS-Rab5.S43N}unspecified) PMID:19289090
- Alp12 (Alkaline phosphatase 12): implicated via orthology, IEA based on PHO8 (Sce)
- Socs36E (Suppressor of cytokine signaling at 36E): implicated, CEA (P{UAS-Egfr.B}unspecified|P{GD8929}unspecified) PMID:32737065; CEA (P{UAS-Egfr.B}unspecified|P{GD8929}unspecified) PMID:35443185; CEA (P{?EPgy2}Socs36E<EY11>|P{UAS-Egfr.B}unspecified) PMID:22802531; 1 more
- pll (pelle): implicated via orthology, IEA based on IRAK3 (Hsa)
- Syx7 (Syntaxin 7): implicated, CEA (Syx7<1>) PMID:16258546
- Csk (C-terminal Src kinase): implicated, CEA (Csk<Q156Stop>|P{UAS-Ras85D.V12}unspecified) PMID:26573956; CEA (Csk<Q156Stop>|P{UAS-Ras85D.V12}unspecified|P{UAS-InR.A1325D}) PMID:26573956
- Alp7 (Alkaline phosphatase 7): implicated via orthology, IEA based on PHO8 (Sce)
- CG9743 (uncharacterized protein): implicated via orthology, IEA based on Scd (Rno)
- Vps25 (Vacuolar protein sorting 25): implicated, CEA (Vps25<A3>) PMID:16256743; CEA (PBac{PB}Vps25<Pb2931>|P{UAS-p35.H}unspecified) PMID:16256745; CEA (Vps25<N55>) PMID:16611691; 3 more
- hep (hemipterous): implicated, CEA (P{UAS-p35.H}unspecified|P{UAS-Hep.Act}unspecified) PMID:17082773
- Alp4 (Alkaline phosphatase 4): implicated via orthology, IEA based on PHO8 (Sce)
- Alp5 (Alkaline phosphatase 5): implicated via orthology, IEA based on PHO8 (Sce)
- CG18814 (uncharacterized protein): implicated via orthology, IEA based on Hpgd (Rno)
- egr (eiger): implicated, CEA (P{GSV6}egr<GS9830>) PMID:35933447; CEA (scrib<1>|egr<1>) PMID:19289090; CEC (P{UAS-Ras85D.V12}unspecified|P{UAS-eiger.I}unspecified) PMID:16753569; 3 more
- ph-p (polyhomeotic proximal): implicated, CEA (ph-p<505>|ph-d<505>) PMID:29357360
- Alp1 (Alkaline phosphatase 1): implicated via orthology, IEA based on PHO8 (Sce)
- Myc (Myc): implicated, CEA (P{UAS-Myc.HA}unspecified|P{TRiP.HMS01522}unspecified) PMID:36704198
- Fad2 (Fad2): implicated via orthology, IEA based on Scd (Rno)
- ZnT86D (Zinc transporter 86D): implicated, CEA (P{KK101698}unspecified) PMID:33649534
- Ras64B (Ras oncogene at 64B): implicated, CEA (P{UAS-Ras64B.V14}unspecified|P{UAS-hUBE3A.R}unspecified|P{UA) PMID:33441820
- CG6066 (uncharacterized protein): implicated, CEA (P{GD11807}unspecified) PMID:38059855
- Raf (Raf oncogene): implicated, CEA (scrib<1>|P{UAS-Raf.gof}unspecified) PMID:16150723; CEA (scrib<1>|P{UAS-Raf.gof}unspecified) PMID:33649534; CEC (P{UAS-Raf.gof}unspecified) PMID:16150723
- InR (Insulin-like receptor): implicated, CEA (Csk<Q156Stop>|P{UAS-Ras85D.V12}unspecified|P{UAS-InR.A1325D}) PMID:26573956
- TSG101 (Tumor susceptibility gene 101): implicated, CEA (P{lacW}RpL14<1>|TSG101<2>) PMID:16256744; CEA (TSG101<2>) PMID:16256744
- CG7379 (uncharacterized protein): implicated, CEA (P{GD12222}unspecified) PMID:34493070
- wts (warts): implicated, CEC (wts<e26-1>) PMID:9988268; CEC (P{lacW}wts<P8>) PMID:9988268
- CG8630 (uncharacterized protein): implicated via orthology, IEA based on Scd (Rno)
- Alp10 (Alkaline phosphatase 10): implicated via orthology, IEA based on PHO8 (Sce)
- Desat2 (Desaturase 2): implicated via orthology, IEA based on Scd (Rno)
- Alp6 (Alkaline phosphatase 6): implicated via orthology, IEA based on PHO8 (Sce)
- Src64B (Src oncogene at 64B): implicated, CEA (P{Mae-UAS.6.11}Src64B<UY1332>) PMID:23577193
- Ctns (Cystinosin): implicated via orthology, IEA based on ERS1 (Sce)
- Adh (Alcohol dehydrogenase): implicated via orthology, IEA based on Hpgd (Rno)
- phu (phurba tashi): implicated via orthology, IEA based on PHO8 (Sce)
- Desat1 (Desaturase 1): implicated via orthology, IEA based on Scd (Rno)
- Ras85D (Ras oncogene at 85D): implicated, CEA (P{UAS-Ras85D.V12.U}unspecified) PMID:38059855; CEA (l(2)gl<4>|P{UAS-Ras85D.V12}unspecified) PMID:30683884; CEA (l(2)gl<4>|P{UAS-Ras85D.V12}unspecified) PMID:35050535; 61 more
- yki (yorkie): implicated, CEA (P{TRiP.HMS00041}unspecified) PMID:39288176; CEA (P{UAS-yki}unspecified) PMID:32737065; CEA (P{UAS-yki.S111A.S168A.S250A.V5}unspecified|P{TRiP.HMJ21977}u) PMID:34017079; 5 more
- Alp9 (Alkaline phosphatase 9): implicated via orthology, IEA based on PHO8 (Sce)
- Pvr (PDGF- and VEGF-receptor related): implicated, CEA (P{UASp-Pvr.λ}unspecified) PMID:32223900
- CG4842 (uncharacterized protein): implicated via orthology, IEA based on Hpgd (Rno)
- arm (armadillo): implicated, CEA (P{UAS-arm.Exel}unspecified) PMID:30683884
- salm (spalt major): implicated, CEA (P{UAS-salm.K}unspecified) PMID:32098783 | implicated via orthology, IEA based on SALL4 (Hsa)
- dlg1 (discs large 1): implicated, CEA (P{GD4689}unspecified) PMID:35420935; CEA (dlg1<A40.2>) PMID:31358113; CEA (dlg1<14>|P{UAS-Ras85D.V12}unspecified) PMID:16753569; 5 more
- RpL14 (Ribosomal protein L14): implicated, CEA (P{lacW}RpL14<1>|TSG101<2>) PMID:16256744
- puc (puckered): implicated, CEA (P{GD1515}unspecified) PMID:30683884
- Pdh (Photoreceptor dehydrogenase): implicated via orthology, IEA based on Hpgd (Rno)
- Alp2 (Alkaline phosphatase 2): implicated via orthology, IEA based on PHO8 (Sce)
- salr (spalt-related): implicated, CEA (P{UAS-salr.B}unspecified) PMID:32098783 | implicated via orthology, IEA based on SALL4 (Hsa)
- aPKC (atypical protein kinase C): implicated, CEA (P{UAS-PKM}unspecified) PMID:16116079 | implicated via orthology, IEA based on Prkcz (Rno)
- ph-d (polyhomeotic distal): implicated, CEA (ph-p<505>|ph-d<505>) PMID:29357360
- N (Notch): implicated, CEA (P{UAS-N.ICN}unspecified|P{UAS-Mef2.U}unspecified) PMID:22580825; CEA (P{UAS-N.ICN}unspecified|P{UAS-egr.U}unspecified) PMID:22580825; CEA (P{GD4047}unspecified|P{UAS-N.CA.U}unspecified) PMID:34571871
- lola (longitudinals lacking): implicated, CEA (P{GSV1}GS88A8|P{UAS-Delta.D}unspecified) PMID:25174403
- mir-ban (bantam): implicated, CEA (P{UAS-Egfr.B}unspecified|P{UAS-EGFP-mir-ban.C}unspecified) PMID:22802531
- Prkcz: implicated, CEA (P{UAS-rPrkcz.act}unspecified) PMID:16116079
- CG15531 (uncharacterized protein): implicated via orthology, IEA based on Scd (Rno)
- sna (snail): implicated, CEA (P{UAS-Ras85D.V12}unspecified|P{UAS-sna.A}unspecified) PMID:34349099; CEA (P{UAS-sna.A}unspecified) PMID:34349099
- Lkb1 (Lkb1 kinase): implicated, CEA (Lkb1<4A4-2>|P{UAS-Ras85D.V12}unspecified) PMID:33514834
- CG9747 (uncharacterized protein): implicated via orthology, IEA based on Scd (Rno)
- msn (misshapen): implicated, CEA (msn<3208>|P{UAS-Ras85D.V12}unspecified) PMID:33919765
- shg (shotgun): implicated, CEA (P{lacW}shg<k03401>|P{UAS-Ras85D.V12}unspecified) PMID:16753569
- Alp8 (Alkaline phosphatase 8): implicated via orthology, IEA based on PHO8 (Sce)
- Delta (delta): implicated, CEA (P{GSV1}GS88A8|P{UAS-Delta.D}unspecified) PMID:25174403
- Alp11 (Alkaline phosphatase 11): implicated via orthology, IEA based on PHO8 (Sce)
- l(2)gl (lethal (2) giant larvae): implicated, CEA (l(2)gl<4>|P{UAS-Ras85D.V12}unspecified) PMID:30683884; CEA (l(2)gl<4>) PMID:34493070; CEA (l(2)gl<4>|P{UAS-Ras85D.V12}unspecified) PMID:35050535; 20 more
- Egfr (Epidermal growth factor receptor): implicated, CEA (P{UAS-Egfr.B}unspecified|P{GD8929}unspecified) PMID:32737065; CEA (P{UAS-Egfr.B}unspecified|P{GD8929}unspecified) PMID:35443185; CEA (P{UAS-Egfr.B}unspecified|P{UAS-EGFP-mir-ban.C}unspecified) PMID:22802531; 5 more
- psq (pipsqueak): implicated, CEA (P{UAS-Egfr.B}unspecified|P{KK111691}unspecified) PMID:31568500; CEA (P{UAS-Egfr.B}unspecified|P{KK111691}unspecified) PMID:32275875
- scrib (scribble): implicated, CEA (P{UAS-scrib.RNAi.U}unspecified) PMID:35933447; CEC (scrib<1>) PMID:29804808; CEA (P{GD11663}unspecified) PMID:34349099; 49 more
- ft (fat): implicated, CEA (ft<k07918>) PMID:15652705; CEC (412{}ft<G-rv>) PMID:15652705
- Fbp2 (Fat body protein 2): implicated via orthology, IEA based on Hpgd (Rno)
- Ube3a (Ubiquitin protein ligase E3A): implicated via orthology, IEA based on UBE3A (Hsa)
- Akt (Akt kinase): implicated, CEA (P{UAS-myr-Akt.ΔPH}unspecified) PMID:39288176

Shown not to apply (2):
- Diap1 (Death-associated inhibitor of apoptosis 1)
- Egfr : not implicated, CEA (P{UAS-Egfr.B}unspecified|P{UAS-Diap1.U}unspecified) PMID:22802531
